# MYB51 binding targets

Organism: Arabidopsis thaliana
Source: Plant Cistrome DAP-seq (O'Malley et al. 2016)
Assay: DAP-seq on native, methylated leaf genomic DNA
Peaks: 667
Target rule: peak summit from 1,000 bp upstream to 200 bp downstream of the gene start

Genes with a peak near their start (231):
AARE, ABA4, ABCB13, ACA7, ACLA-2, ACLB-1, ADT6, AGL61, AGP9, APR1, APX1, AT1G07760, AT1G07885, AT1G09400, AT1G11360, AT1G12451, AT1G12460, AT1G14430, AT1G15120, AT1G18735, AT1G19190, AT1G21470, AT1G21530, AT1G26220, AT1G28080,
AT1G28610, AT1G29880, AT1G30300, AT1G35830, AT1G36675, AT1G47480, AT1G48570, AT1G54610, AT1G55210, AT1G55535, AT1G67700, AT1G70470, AT1G71350, AT1G72240, AT1G73066, AT1G76065, AT1G76070, AT1G76550, AT2G01010, AT2G01020, AT2G01021, AT2G01023, AT2G04400, AT2G07981, AT2G14692,
AT2G14860, AT2G16760, AT2G24310, AT2G28940, AT2G30850, AT2G35390, AT2G35410, AT2G36290, AT2G36295, AT2G36500, AT2G36881, AT2G37478, AT2G37480, AT2G43720, AT2G43760, AT2G45300, AT2G46550, AT3G07460, AT3G08630, AT3G09980, AT3G11285, AT3G13590, AT3G15010, AT3G16710, AT3G16712,
AT3G18560, AT3G22121, AT3G22142, AT3G23320, AT3G27570, AT3G28750, AT3G29040, AT3G41761, AT3G41762, AT3G41768, AT3G41979, AT3G48880, AT3G51230, AT3G52320, AT3G54085, AT3G56350, AT3G56360, AT3G66652, AT4G02410, AT4G13450, AT4G14805, AT4G15820, AT4G21630, AT4G22110, AT4G22180,
AT4G22753, AT4G24110, AT4G28350, AT4G28450, AT4G28460, AT4G34960, AT4G35655, AT4G37290, AT4G39970, AT5G02580, AT5G05640, AT5G10160, AT5G10340, AT5G13900, AT5G14120, AT5G14150, AT5G14160, AT5G14980, AT5G16330, AT5G16680, AT5G16920, AT5G19485, AT5G23750, AT5G24760, AT5G25360,
AT5G43930, AT5G47400, AT5G48835, AT5G53570, AT5G53710, AT5G53720, AT5G55340, AT5G55620, AT5G55860, AT5G57290, AT5G58790, AT5G60060, AT5G62210, AT5G66120, ATRAD17, ATTPPA, BCDH BETA1, BCE2, BIO1, BON1, BZIP17, bZIP43, C4H, CB5-B, CB5-C,
CER4, chx28, CINV1, CLPB4, CP12-3, cPT5, CYP83A1, CYP83B1, DET1, DFR, DHNAT1, DHS1, ECT1, EIF4G, EMB1135, EMB1144, EMB2745, ERF104, EXPA10, F3H, G18F, GATA17, GSTF9, GUN1, HCT,
HSL1, HSP93-III, IPK1, KAT5, KCS10, KUP5, LCR12, LPR1, LSH1, LysoPL2, MAMI, MAPR3, MAT3, MEE26, MEE3, MEE32, MFP2, MIR835, MIR866, MS2, MTHFR1, MTHFR2, MYB3, MYB84, MYB89,
NAC096, NEK5, NRPE3B, NRT2.6, OASB, ORC3, PAL1, PAL2, PBL1, PROPEP3, PSAT, PUP6, PUP8, RAD52-2, RGTA1, RS40, RWA4, SAM-2, SAM1, SAPX, SCL30, SNOR108, ST4B, STP12, TIL1,
TRP1, TSB1, TSBtype2, TTG2, XBAT34, YLS5

Family: MYB
Product: myb domain protein 51
GEO sample: GSM1925452
